microRNA: rno-miR-485
Species: Rattus norvegicus
Database: miRecords validated targets

Validated targets (1):
- Sv2a (synaptic vesicle glycoprotein 2a): PMID 21697510
